BNC2 (basonuclin zinc finger protein 2)
Homo sapiens, ChEA3 tissue library, hematopoietic

Content: genes co-expressed with the factor in samples of this tissue

Co-expressed genes (300):
PKNOX2, SBK1, MEIS2, PDGFRA, LAMA4, PTPN14, TMCO5B, WWTR1, ZNF302, LPAR1, PRRX1, MYO10, PTGFR, CLMP, PRLHR, GDF5, CPAMD8, MRGPRF, NT5E, SCARA3, SPATA18, PIGQP1, COL9A1, WDPCP, PCDH18,
LTBP2, AC007326.1, SLITRK2, FBN1, CLDN11, CH507-152C13.4, DISP2, BDKRB2, OR7D2, SCD5, BRINP1, MMD2, TBX15, CDH11, BTBD9, PCDHGA12, RP11-359P18.8, ZNF556, AC005682.6, TRIM23, FAAP24, RILPL1, IL9RP4, FMN2, TECRL,
RP11-500M10.1, FGF5, HMGB3P17, PDE10A, DDR2, SEMA3C, MT1HL1, NDP, SULT1C5P, RP11-217O12.1, SALL4P7, KCNMA1, FN1, PAMR1, COLEC12, C15orf40, HLA-V, LAMC1, INTU, CACNA1A, ABO, PRSS23, ZC3H11D, LASP1NB, CDKL5,
CA12, EPS8, CATIP, ADGRF1, NKAP, DCBLD2, GPR39, EMP2, ZYG11A, CCBE1, GPX8, SAG, SPOCD1, MXRA8, COL1A2, TMEM171, FAT1, NAV3, KIAA1328, TMEM106B, CFAP54, RBPJP5, ISLR, RAD51C, FBXO48,
VEGFC, AMFR, ITGB5, THBS2, CERCAM, CCDC13, DMWD, RP11-113I24.1, RPAP2, SHLD3, COL19A1, ZFYVE16, TMEM119, DSEL, CCDC80, FSTL1, ADAMTSL1, MSX1, WNT5A, GABRA2, CACNA1D, TAS2R40, NEUROD2, GRAMD4P3, AC108938.5,
ADAMTSL3, FAM47E-STBD1, HMCN1, AMDHD1, MRPS5, NEB, SLC4A8, RP11-14I2.2, COL6A1, PDGFRB, ZNF414, KCNJ6, EFCAB9, IGFBP3, LRP1, RP11-702M1.2, GABRA3, RP11-441G8.1, SLC22A25, URAHP, SDCBP2P1, ARHGAP22, SLC38A7, ARL6IP1P1, RP3-422G23.4,
KRT8P30, AC006509.7, AC008264.4, FKBP10, LRIG3, SEMA5A, GHR, ADAMTS1, MT1P1, TNC, ABCD1P2, HTR6, CD151, PFN1P6, SRRM4, RP11-687F6.4, COL3A1, DCAF13P2, GNG12, OSMR, ITGBL1, LIMK1, PEX26, SERPINE2, BLID,
CHST12, ZNF70, RP11-944L7.6, FBXO15, SNED1, FAM228B, PDYN, PAICSP3, PARVA, MIPOL1, ABI3BP, KCNK2, CAV1, KLHL33, LOXL2, RP5-1174J21.1, HMGA2, TTC39B, CASR, OR51H1, IGHVII-30-43, NTN4, KITLG, DLX6, GPM6A,
GREM1, CNTNAP3B, RP11-586D19.1, IRS1, HTRA1, RP11-795J1.2, ETV1, AMN1, IGFBP6, FAP, ARMC9, CAVIN1, KLLN, FADS3, TMEM212, PLA2R1, NOTCH3, HOXC10, POU2AF1, RGMB, PTGIS, ZNF471, IFT22, NBL1, AC009237.16,
ADAM12, INMT, NCKAP1, DDX50P1, PSD3, RPSAP48, MYLK3, NTM, MGAT4C, PCDHA4, PDE7B, SPATA4, AWAT2, RPS6KA2, ARMCX2, LARP6, SHISA9, E2F6P2, KRASP1, HNRNPA3P6, AC156455.2, MORC4, CAMK2B, MIXL1, OFD1P1Y,
NTNG1, ZNF677, ECHDC2, RP11-179A10.2, ZNF543, CDH13, SMAP2, BGN, ARL10, GJC1, CD248, SYTL2, WTIP, MRC2, ARHGAP29, TLCD2, PLPP3, SSTR2, CDC20B, BCDIN3D, TMEM45A, AC009237.17, AC009238.7, KCNE4, EML1,
RPL36AP51, PIANP, DCN, ADAMTS4, RP11-121C1.1, CCDC90B, RP13-359K18.1, MEDAG, RP11-307A17.2, ADAMTS5, RP11-163O19.3, SNAP29, KCNG1, PCOLCE, ABCA8, GABRB1, PCDHGC5, CCN5, LPIN3, RP11-616L12.4, KRTAP13-4, CIBAR2, MMP2, RP11-80F22.16, SNRPD2P2
